Set: microtubule plus-end (GO:0035371)
Species: Drosophila melanogaster
Database: FlyEnrichr library GO Cellular Component 2018
Set type: genes annotated to a Gene Ontology cellular component

Genes (13):
CG18190, CG2955, Khc-73, CLIP-190, chb, msps, Eb1, Kank, shot, CG15306, CG32371, Mst27D, Khc
